GO term: 10-formyltetrahydrofolate biosynthetic process
Species: Homo sapiens
Database: Gene Ontology annotations
Description: The chemical reactions and pathways resulting in the formation of 10-formyltetrahydrofolate, the formylated derivative of tetrahydrofolate.
Identifier: GO:0009257
Synonyms: 10-formyl-THF biosynthesis; 10-formyl-THF biosynthetic process; 10-formyltetrahydrofolate anabolism; 10-formyltetrahydrofolate biosynthesis; 10-formyltetrahydrofolate formation; 10-formyltetrahydrofolate synthesis
Parent terms: is a 10-formyltetrahydrofolate metabolic process; is a dicarboxylic acid biosynthetic process; is a tetrahydrofolate biosynthetic process
Aspect: biological process
Evidence codes: IBA biological aspect of ancestor; IDA direct assay; IEA electronic annotation; ISS sequence or structural similarity

Genes annotated directly (2):
- MTHFD1 (methylenetetrahydrofolate dehydrogenase, cyclohydrolase and formyltetrahydrofolate synthetase 1): involved in, IDA PMID:1881876; ISS; IEA
- MTHFD1L (methylenetetrahydrofolate dehydrogenase (NADP+ dependent) 1 like): involved in, IDA PMID:12937168; IBA
